# L-Glutamic Acid

Organism: Homo sapiens
Source: Harmonizome dataset DrugBank Drug Targets
Set type: drug
Association: protein-drug associations by manual literature curation
Measurement: association by literature curation

An optically active form of glutamic acid having L-configuration. (Chemical Entities of Biological Interest Ontology, CHEBI_16015)

Genes (71):
- FOLH1 (folate hydrolase 1)
- GRM7 (glutamate metabotropic receptor 7)
- GOT1 (glutamic-oxaloacetic transaminase 1)
- LGSN (lengsin, lens protein with glutamine synthetase domain)
- GLS (glutaminase)
- BCAT1 (branched chain amino acid transaminase 1)
- GRM4 (glutamate metabotropic receptor 4)
- SLC1A6 (solute carrier family 1 member 6)
- GATB (glutamyl-tRNA amidotransferase subunit B)
- GCLC (glutamate-cysteine ligase catalytic subunit)
- FTCD (formimidoyltransferase cyclodeaminase)
- NADSYN1 (NAD synthetase 1)
- TAT (tyrosine aminotransferase)
- SLC16A10 (solute carrier family 16 member 10)
- SLC7A11 (solute carrier family 7 member 11)
- GLUD1 (glutamate dehydrogenase 1)
- EPRS1 (glutamyl-prolyl-tRNA synthetase 1)
- GRIK4 (glutamate ionotropic receptor kainate type subunit 4)
- GLUD2 (glutamate dehydrogenase 2)
- GRIN1 (glutamate ionotropic receptor NMDA type subunit 1)
- GRM8 (glutamate metabotropic receptor 8)
- GRID2 (glutamate ionotropic receptor delta type subunit 2)
- ENPEP (glutamyl aminopeptidase)
- GPT2 (glutamic--pyruvic transaminase 2)
- PSAT1 (phosphoserine aminotransferase 1)
- ABAT (4-aminobutyrate aminotransferase)
- GAD2 (glutamate decarboxylase 2)
- PFAS (phosphoribosylformylglycinamidine synthase)
- GRIK1 (glutamate ionotropic receptor kainate type subunit 1)
- GAD1 (glutamate decarboxylase 1)
- KYAT3 (kynurenine aminotransferase 3)
- GRIA2 (glutamate ionotropic receptor AMPA type subunit 2)
- GLS2 (glutaminase 2)
- DNPEP (aspartyl aminopeptidase)
- EARS2 (glutamyl-tRNA synthetase 2, mitochondrial)
- GRIN3B (glutamate ionotropic receptor NMDA type subunit 3B)
- GGCX (gamma-glutamyl carboxylase)
- SLC1A7 (solute carrier family 1 member 7)
- OPLAH (5-oxoprolinase, ATP-hydrolysing)
- SLC25A18 (solute carrier family 25 member 18)
- SLC25A22 (solute carrier family 25 member 22)
- GRIA3 (glutamate ionotropic receptor AMPA type subunit 3)
- ASNS (asparagine synthetase (glutamine-hydrolyzing))
- AADAT (aminoadipate aminotransferase)
- GRIN3A (glutamate ionotropic receptor NMDA type subunit 3A)
- GRIN2A (glutamate ionotropic receptor NMDA type subunit 2A)
- GRIN2D (glutamate ionotropic receptor NMDA type subunit 2D)
- AASS (aminoadipate-semialdehyde synthase)
- NAGS (N-acetylglutamate synthase)
- GRIA4 (glutamate ionotropic receptor AMPA type subunit 4)
- SLC1A3 (solute carrier family 1 member 3)
- GOT2 (glutamic-oxaloacetic transaminase 2)
- BCAT2 (branched chain amino acid transaminase 2)
- CPQ (carboxypeptidase Q)
- GRID1 (glutamate ionotropic receptor delta type subunit 1)
- GRIA1 (glutamate ionotropic receptor AMPA type subunit 1)
- GRIN2C (glutamate ionotropic receptor NMDA type subunit 2C)
- GPT (glutamic--pyruvic transaminase)
- GMPS (guanosine monophosphate synthase)
- SLC1A2 (solute carrier family 1 member 2)
- GRIK5 (glutamate ionotropic receptor kainate type subunit 5)
- GRM1 (glutamate metabotropic receptor 1)
- SLC1A1 (solute carrier family 1 member 1)
- GRIK2 (glutamate ionotropic receptor kainate type subunit 2)
- GRIN2B (glutamate ionotropic receptor NMDA type subunit 2B)
- SLC16A1 (solute carrier family 16 member 1)
- GLUL (glutamate-ammonia ligase)
- ALDH18A1 (aldehyde dehydrogenase 18 family member A1)
- GRIK3 (glutamate ionotropic receptor kainate type subunit 3)
- GCLM (glutamate-cysteine ligase modifier subunit)
- FPGS (folylpolyglutamate synthase)

Link: http://www.drugbank.ca/drugs/DB00142
